Organism: Homo sapiens
Source: DGIdb

Targets (6):
- CHRM1 (cholinergic receptor muscarinic 1): inhibitor; GuideToPharmacology
- CHRM2 (cholinergic receptor muscarinic 2): inhibitor; GuideToPharmacology
- CHRM3 (cholinergic receptor muscarinic 3): inhibitor; GuideToPharmacology
- CHRM4 (cholinergic receptor muscarinic 4): inhibitor; GuideToPharmacology
- CHRM5 (cholinergic receptor muscarinic 5): inhibitor; GuideToPharmacology
- HRH1 (histamine receptor H1): inhibitor; GuideToPharmacology

Compound: (S)-DIMETINDENE
